Relations of Homo sapiens DUSP28 in curated interaction databases, through Pathway Commons

DUSP28 interacts with ACLY (BioGRID) [PMID 28675297]; ACP1 (BioGRID) [PMID 27432908]; AK6 (BioGRID) [PMID 27432908]; AP3B1 (BioGRID) [PMID 28675297]; ARF5 (BioGRID) [PMID 27432908]; ASNS (BioGRID) [PMID 28675297]; CANX (BioGRID) [PMID 28675297]; CAPN2 (BioGRID) [PMID 28675297]; CBX3 (BioGRID) [PMID 27432908]; CIMAP3 (IntAct/BioGRID) [PMID 26186194, 28514442]; CKAP5 (BioGRID) [PMID 28675297]; COPZ1 (BioGRID) [PMID 27432908]; CTTN (BioGRID) [PMID 28675297]; DCTN2 (BioGRID) [PMID 27432908]; DCTN3 (BioGRID) [PMID 27432908]; DCTPP1 (BioGRID) [PMID 27432908]; DHPS (BioGRID) [PMID 27432908]; DUSP21 (BioGRID) [PMID 27432908]; DUSP22 (BioGRID) [PMID 27432908]; DUSP23 (BioGRID) [PMID 27432908]; DYM (BioGRID) [PMID 27432908]; ECHDC1 (BioGRID) [PMID 27432908]; EIF3A (BioGRID) [PMID 28675297]; EIF3C (BioGRID) [PMID 28675297]; EIF4A2 (BioGRID) [PMID 27432908].
DUSP28 interacts with ELAVL1 (BioGRID) [PMID 19322201]; ETFA (BioGRID) [PMID 28675297]; GANAB (BioGRID) [PMID 28675297]; HDAC2 (BioGRID) [PMID 30737378]; ICMT (BioGRID) [PMID 27432908]; JOSD2 (IntAct/BioGRID) [PMID 26186194, 28514442]; LRPPRC (BioGRID) [PMID 28675297]; MCM2 (BioGRID) [PMID 28675297]; MCM4 (BioGRID) [PMID 28675297]; MCM6 (BioGRID) [PMID 28675297]; MTCH1 (BioGRID) [PMID 27432908]; NAA15 (BioGRID) [PMID 28675297]; OTUB1 (BioGRID) [PMID 28675297]; PARK7 (BioGRID) [PMID 27432908]; PDCD6IP (BioGRID) [PMID 28675297]; PFDN2 (BioGRID) [PMID 27432908]; PGD (BioGRID) [PMID 28675297]; PPIA (BioGRID) [PMID 27432908]; PRPS1 (BioGRID) [PMID 27432908]; PYGL (BioGRID) [PMID 28675297]; QNG1 (BioGRID) [PMID 27432908]; RAD50 (BioGRID) [PMID 27432908]; RNGTT (BioGRID) [PMID 28675297]; SAE1 (BioGRID) [PMID 28675297]; SHMT2 (BioGRID) [PMID 28675297].
DUSP28 interacts with SRM (BioGRID) [PMID 27432908]; STYX (BioGRID) [PMID 28675297]; TAGLN2 (BioGRID) [PMID 27432908]; TFRC (BioGRID) [PMID 28675297]; UBA2 (BioGRID) [PMID 28675297]; UBR3 (IntAct/BioGRID) [PMID 27880917]; VCL (BioGRID) [PMID 28675297]; WDR1 (BioGRID) [PMID 28675297]; ZNG1A (BioGRID) [PMID 27432908].